# flap-structured DNA binding

Organism: Canis lupus familiaris
Source: Gene Ontology annotations
Aspect: molecular function
Evidence codes: IBA biological aspect of ancestor; IEA electronic annotation

Binding to a flap structure in DNA. A DNA flap structure is one in which a single-stranded length of DNA or RNA protrudes from a double-stranded DNA molecule.

Genes annotated directly (1):
- FAN1 (FANCD2 and FANCI associated nuclease 1): enables, IBA; IEA

Further genes annotated to more specific terms (1):
WRN

Identifier: GO:0070336
Parent terms: is a DNA binding
Child terms with annotated genes: 3'-flap-structured DNA binding (1)
